Relations of Homo sapiens ELL in MSigDB transcription factor motif sets, through Pathway Commons

ELL has its expression controlled by BACH1; BACH2; EGR1; FOXA1; JUN; POU3F2; REPIN1; SP1; STAT5A; STAT5B; TCF3; ZEB1.